Diethylstilbestrol
Homo sapiens, Harmonizome dataset HMDB Metabolites of Enzymes

Link: http://www.hmdb.ca/metabolites/HMDB14400
Set type: metabolite
Association: protein-metabolite associations by manual literature curation
Measurement: association by literature curation

Genes (11):
ABCB1 ABCG2 COMT CYP19A1 CYP2A6 CYP2C8 CYP2C9 CYP2E1 CYP3A4 ESR1 ESR2
